GOMF_RIBOSOMAL_LARGE_SUBUNIT_BINDING
Homo sapiens, MSigDB 2026.2.Hs, GO molecular function

ribosomal large subunit binding

Exact source: GO:0043023

Members (25):
- CPEB2 (cytoplasmic polyadenylation element binding protein 2)
- CPSF6 (cleavage and polyadenylation specific factor 6)
- DHX33 (DEAH-box helicase 33)
- EIF6 (eukaryotic translation initiation factor 6)
- GTPBP10 (GTP binding protein 10)
- GTPBP6 (GTP binding protein 6)
- LTN1 (listerin E3 ubiquitin protein ligase 1)
- MALSU1 (mitochondrial assembly of ribosomal large subunit 1)
- MIURF (mitochondrial elongation factor 1 upstream open reading frame)
- MPV17L2 (MPV17 mitochondrial inner membrane protein like 2)
- MRM2 (mitochondrial rRNA methyltransferase 2)
- MRRF (mitochondrial ribosome recycling factor)
- MTERF4 (mitochondrial transcription termination factor 4)
- MTG2 (mitochondrial ribosome associated GTPase 2)
- MTRES1 (mitochondrial transcription rescue factor 1)
- MTRFR (mitochondrial translation release factor in rescue)
- NDUFAB1 (NADH:ubiquinone oxidoreductase subunit AB1)
- NEMF (nuclear export mediator factor)
- NMD3 (NMD3 ribosome export adaptor)
- NPM1 (nucleophosmin 1)
- NSUN4 (NOP2/Sun RNA methyltransferase 4)
- OLA1 (Obg like ATPase 1)
- RBM3 (RNA binding motif protein 3)
- SMIM26 (small integral membrane protein 26)
- ZNF574 (zinc finger protein 574)
